microRNA set: negative regulation of glomerular mesangial cell proliferation (GO:0072125)
Species: Homo sapiens
Database: miEAA, GO Annotations mature

microRNAs (1):
hsa-miR-125a-5p
